GO term: starch binding
Species: Xenopus laevis
Database: Gene Ontology annotations
Description: Binding to starch.
Identifier: GO:2001070
Parent terms: is a polysaccharide binding
Aspect: molecular function
Evidence codes: IEA electronic annotation

Genes annotated directly (3):
- epm2a.L (epilepsy, progressive myoclonus type 2A, Lafora disease (laforin) L homeolog): enables, IEA
- gpcpd1.L (glycerophosphocholine phosphodiesterase 1 L homeolog): enables, IEA
- gpcpd1.S (glycerophosphocholine phosphodiesterase 1 S homeolog): enables, IEA
